Disease: corneal ulcer
Species: Mus musculus
Database: Alliance of Genome Resources disease annotations
Description: Loss of epithelial tissue from the surface of the cornea due to progressive erosion and necrosis of the tissue; usually caused by bacterial, fungal, or viral infection.
Identifier: DOID:8463
Synonyms: Ulcerative Keratitides; Ulcerative Keratitis
Parent terms: is a keratitis; is a Ulcer; is a Eye Infections
Evidence codes: IEA electronic annotation

Associated genes (3):
- Muc5ac (mucin 5, subtypes A and C, tracheobronchial/gastric): marker via orthology, IEA based on MUC5AC (Hsa)
- Tnf (tumor necrosis factor): marker via orthology, IEA based on TNF (Hsa)
- Il6 (interleukin 6): marker via orthology, IEA based on IL6 (Hsa)
